GO term: L-proline biosynthetic process
Species: Bos taurus
Database: Gene Ontology annotations
Description: The chemical reactions and pathways resulting in the formation of L-proline, an L-enantiomer of a chiral, cyclic, nonessential alpha-amino acid found in peptide linkage in proteins.
Identifier: GO:0055129
Parent terms: is a L-proline metabolic process; is a glutamate family amino acid biosynthetic process
Aspect: biological process
Evidence codes: IBA biological aspect of ancestor; IEA electronic annotation; ISS sequence or structural similarity

Genes annotated directly (5):
- ALDH18A1 (aldehyde dehydrogenase 18 family member A1): involved in, IEA
- OAT (ornithine aminotransferase): involved in, IEA
- PYCR1 (pyrroline-5-carboxylate reductase 1): involved in, IEA; ISS; IBA
- PYCR2 (pyrroline-5-carboxylate reductase 2): involved in, IEA; ISS; IBA
- PYCR3 (pyrroline-5-carboxylate reductase 3): involved in, IEA; ISS; IBA
